PDPR
Homo sapiens, miEAA, miRTarBase mature

microRNAs (30):
- hsa-miR-6722-3p
- hsa-miR-2392
- hsa-miR-1909-3p
- hsa-miR-3158-5p
- hsa-miR-124-3p
- hsa-miR-1184
- hsa-miR-6836-5p
- hsa-miR-3907
- hsa-miR-4739
- hsa-miR-4756-5p
- hsa-miR-544a
- hsa-miR-6894-5p
- hsa-miR-1193
- hsa-miR-155-5p
- hsa-miR-4441
- hsa-miR-1255a
- hsa-miR-6754-5p
- hsa-miR-3679-5p
- hsa-miR-4270
- hsa-miR-16-5p
- hsa-miR-1255b-5p
- hsa-miR-1321
- hsa-miR-6132
- hsa-miR-1185-5p
- hsa-miR-1205
- hsa-miR-7106-5p
- hsa-miR-3605-5p
- hsa-let-7b-5p
- hsa-miR-18a-3p
- hsa-miR-17-3p
